Organism: Homo sapiens
Source: Enrichr library Rummagene signatures
Set type: gene sets mined from supplementary tables of open-access papers
Resource: https://rummagene.com/

Labelled up (22):
- ARL6IP5 (ARF like GTPase 6 interacting protein 5)
- ARPC1B (actin related protein 2/3 complex subunit 1B)
- ASNS (asparagine synthetase (glutamine-hydrolyzing))
- CAPZA2 (capping actin protein of muscle Z-line subunit alpha 2)
- FLNC (filamin C)
- HSD17B12 (hydroxysteroid 17-beta dehydrogenase 12)
- HSPA1A (heat shock protein family A (Hsp70) member 1A)
- HSPB1 (heat shock protein family B (small) member 1)
- LDHA (lactate dehydrogenase A)
- LXN (latexin)
- MORF4L2 (mortality factor 4 like 2)
- MYOM1 (myomesin 1)
- PDLIM7 (PDZ and LIM domain 7)
- RNF130 (ring finger protein 130)
- SAP30 (Sin3A associated protein 30)
- SLC37A4 (solute carrier family 37 member 4)
- SRSF2 (serine and arginine rich splicing factor 2)
- STRADB (STE20 related adaptor beta)
- STRAP (serine/threonine kinase receptor associated protein)
- THY1 (Thy-1 cell surface antigen)
- TNFRSF12A (TNF receptor superfamily member 12A)
- UBE2G1 (ubiquitin conjugating enzyme E2 G1)

Gene list: PMC3102668-pone.0019774.s020.xls-LR8 Vs LR7-up Regulation-Human Gene
Study: PMC3102668
